CTCFL
Homo sapiens, miEAA, TransmiR Transcription factors precursor

microRNAs (862):
hsa-let-7a-1, hsa-let-7c, hsa-let-7d, hsa-let-7e, hsa-let-7f-1, hsa-let-7g, hsa-let-7i, hsa-mir-101-1, hsa-mir-10392, hsa-mir-10394, hsa-mir-10396a, hsa-mir-10397, hsa-mir-10398, hsa-mir-10399, hsa-mir-103a-1, hsa-mir-103a-2, hsa-mir-10400, hsa-mir-10523, hsa-mir-106b, hsa-mir-107, hsa-mir-10a, hsa-mir-11399, hsa-mir-11401, hsa-mir-1180, hsa-mir-1181,
hsa-mir-1182, hsa-mir-1183, hsa-mir-1184-1, hsa-mir-1184-2, hsa-mir-1184-3, hsa-mir-1199, hsa-mir-1203, hsa-mir-1204, hsa-mir-1205, hsa-mir-1206, hsa-mir-1207, hsa-mir-12114, hsa-mir-12119, hsa-mir-12122, hsa-mir-12124, hsa-mir-12127, hsa-mir-12129, hsa-mir-12130, hsa-mir-12135, hsa-mir-12136, hsa-mir-1224, hsa-mir-1225, hsa-mir-1226, hsa-mir-1227, hsa-mir-1228,
hsa-mir-1229, hsa-mir-1231, hsa-mir-1233-1, hsa-mir-1233-2, hsa-mir-1234, hsa-mir-1236, hsa-mir-1237, hsa-mir-1238, hsa-mir-1243, hsa-mir-1244-1, hsa-mir-1245a, hsa-mir-1245b, hsa-mir-1253, hsa-mir-1255a, hsa-mir-1255b-2, hsa-mir-125a, hsa-mir-125b-2, hsa-mir-126, hsa-mir-1260b, hsa-mir-1262, hsa-mir-1267, hsa-mir-1271, hsa-mir-1273c, hsa-mir-1273h, hsa-mir-1276,
hsa-mir-1277, hsa-mir-1278, hsa-mir-128-1, hsa-mir-1281, hsa-mir-1285-1, hsa-mir-1286, hsa-mir-1288, hsa-mir-1290, hsa-mir-1291, hsa-mir-1292, hsa-mir-1293, hsa-mir-1294, hsa-mir-1296, hsa-mir-1301, hsa-mir-1302-10, hsa-mir-1302-11, hsa-mir-1302-2, hsa-mir-1302-3, hsa-mir-1302-5, hsa-mir-1302-9, hsa-mir-1303, hsa-mir-1306, hsa-mir-130a, hsa-mir-130b, hsa-mir-132,
hsa-mir-1322, hsa-mir-1343, hsa-mir-137, hsa-mir-138-1, hsa-mir-139, hsa-mir-140, hsa-mir-141, hsa-mir-145, hsa-mir-1469, hsa-mir-146b, hsa-mir-1470, hsa-mir-147b, hsa-mir-148a, hsa-mir-148b, hsa-mir-149, hsa-mir-150, hsa-mir-151a, hsa-mir-152, hsa-mir-153-1, hsa-mir-153-2, hsa-mir-1537, hsa-mir-1538, hsa-mir-1539, hsa-mir-155, hsa-mir-15a,
hsa-mir-15b, hsa-mir-16-1, hsa-mir-16-2, hsa-mir-17, hsa-mir-181c, hsa-mir-181d, hsa-mir-1825, hsa-mir-183, hsa-mir-1843, hsa-mir-185, hsa-mir-186, hsa-mir-188, hsa-mir-18a, hsa-mir-1908, hsa-mir-1909, hsa-mir-191, hsa-mir-1910, hsa-mir-1914, hsa-mir-1915, hsa-mir-192, hsa-mir-193a, hsa-mir-194-2, hsa-mir-195, hsa-mir-196a-1, hsa-mir-196b,
hsa-mir-1976, hsa-mir-19a, hsa-mir-19b-1, hsa-mir-200c, hsa-mir-20a, hsa-mir-210, hsa-mir-2116, hsa-mir-212, hsa-mir-218-2, hsa-mir-219a-1, hsa-mir-22, hsa-mir-2276, hsa-mir-2277, hsa-mir-2355, hsa-mir-23a, hsa-mir-24-2, hsa-mir-2467, hsa-mir-25, hsa-mir-2682, hsa-mir-26b, hsa-mir-27a, hsa-mir-2861, hsa-mir-2909, hsa-mir-296, hsa-mir-298,
hsa-mir-29b-2, hsa-mir-29c, hsa-mir-301b, hsa-mir-3074, hsa-mir-30c-1, hsa-mir-30e, hsa-mir-31, hsa-mir-3115, hsa-mir-3120, hsa-mir-3121, hsa-mir-3122, hsa-mir-3124, hsa-mir-3125, hsa-mir-3126, hsa-mir-3127, hsa-mir-3128, hsa-mir-3131, hsa-mir-3133, hsa-mir-3134, hsa-mir-3135a, hsa-mir-3137, hsa-mir-3138, hsa-mir-3139, hsa-mir-3150a, hsa-mir-3151,
hsa-mir-3153, hsa-mir-3155a, hsa-mir-3158-2, hsa-mir-3161, hsa-mir-3162, hsa-mir-3163, hsa-mir-3164, hsa-mir-3165, hsa-mir-3173, hsa-mir-3175, hsa-mir-3176, hsa-mir-3177, hsa-mir-3178, hsa-mir-3179-1, hsa-mir-3179-4, hsa-mir-3180-1, hsa-mir-3180-2, hsa-mir-3180-3, hsa-mir-3180-4, hsa-mir-3180-5, hsa-mir-3183, hsa-mir-3188, hsa-mir-3189, hsa-mir-3190, hsa-mir-3191,
hsa-mir-3193, hsa-mir-3194, hsa-mir-3197, hsa-mir-3198-1, hsa-mir-3199-1, hsa-mir-3199-2, hsa-mir-32, hsa-mir-3200, hsa-mir-3202-1, hsa-mir-320a, hsa-mir-320b-1, hsa-mir-320e, hsa-mir-326, hsa-mir-330, hsa-mir-335, hsa-mir-339, hsa-mir-33a, hsa-mir-33b, hsa-mir-340, hsa-mir-342, hsa-mir-345, hsa-mir-34a, hsa-mir-34b, hsa-mir-34c, hsa-mir-3605,
hsa-mir-3609, hsa-mir-3610, hsa-mir-3613, hsa-mir-3614, hsa-mir-3615, hsa-mir-3618, hsa-mir-362, hsa-mir-3620, hsa-mir-3648-2, hsa-mir-3651, hsa-mir-3655, hsa-mir-3657, hsa-mir-3658, hsa-mir-3661, hsa-mir-3663, hsa-mir-3665, hsa-mir-3671, hsa-mir-3675, hsa-mir-3677, hsa-mir-3678, hsa-mir-3680-2, hsa-mir-3684, hsa-mir-3688-2, hsa-mir-3691, hsa-mir-3692,
hsa-mir-3714, hsa-mir-375, hsa-mir-378a, hsa-mir-378d-2, hsa-mir-378e, hsa-mir-378i, hsa-mir-378j, hsa-mir-3908, hsa-mir-3913-1, hsa-mir-3913-2, hsa-mir-3917, hsa-mir-3921, hsa-mir-3922, hsa-mir-3926-1, hsa-mir-3936, hsa-mir-3938, hsa-mir-3939, hsa-mir-3940, hsa-mir-3941, hsa-mir-3942, hsa-mir-3960, hsa-mir-3978, hsa-mir-424, hsa-mir-425, hsa-mir-4254,
hsa-mir-4256, hsa-mir-4257, hsa-mir-4260, hsa-mir-4267, hsa-mir-4274, hsa-mir-4281, hsa-mir-4285, hsa-mir-4292, hsa-mir-4295, hsa-mir-4296, hsa-mir-4306, hsa-mir-4308, hsa-mir-4310, hsa-mir-4315-1, hsa-mir-4315-2, hsa-mir-4317, hsa-mir-4320, hsa-mir-4322, hsa-mir-4323, hsa-mir-4326, hsa-mir-4422, hsa-mir-4424, hsa-mir-4427, hsa-mir-4434, hsa-mir-4435-2,
hsa-mir-4438, hsa-mir-4439, hsa-mir-4440, hsa-mir-4441, hsa-mir-4442, hsa-mir-4444-1, hsa-mir-4446, hsa-mir-4448, hsa-mir-4449, hsa-mir-4458, hsa-mir-4466, hsa-mir-4467, hsa-mir-4469, hsa-mir-4470, hsa-mir-4476, hsa-mir-4477b, hsa-mir-4478, hsa-mir-4479, hsa-mir-4480, hsa-mir-4485, hsa-mir-4488, hsa-mir-4489, hsa-mir-4498, hsa-mir-4499, hsa-mir-449a,
hsa-mir-449b, hsa-mir-449c, hsa-mir-4500, hsa-mir-4503, hsa-mir-4504, hsa-mir-4505, hsa-mir-4511, hsa-mir-4512, hsa-mir-4513, hsa-mir-4514, hsa-mir-4515, hsa-mir-4517, hsa-mir-4519, hsa-mir-4520-1, hsa-mir-4520-2, hsa-mir-4522, hsa-mir-4523, hsa-mir-4525, hsa-mir-4530, hsa-mir-4531, hsa-mir-4540, hsa-mir-455, hsa-mir-4632, hsa-mir-4633, hsa-mir-4636,
hsa-mir-4637, hsa-mir-4638, hsa-mir-4639, hsa-mir-4640, hsa-mir-4641, hsa-mir-4642, hsa-mir-4644, hsa-mir-4645, hsa-mir-4646, hsa-mir-4647, hsa-mir-4648, hsa-mir-4651, hsa-mir-4654, hsa-mir-4655, hsa-mir-4656, hsa-mir-4657, hsa-mir-4658, hsa-mir-4659a, hsa-mir-4660, hsa-mir-4664, hsa-mir-4666a, hsa-mir-4667, hsa-mir-4668, hsa-mir-4669, hsa-mir-4671,
hsa-mir-4672, hsa-mir-4673, hsa-mir-4674, hsa-mir-4676, hsa-mir-4677, hsa-mir-4680, hsa-mir-4681, hsa-mir-4683, hsa-mir-4685, hsa-mir-4687, hsa-mir-4688, hsa-mir-4691, hsa-mir-4695, hsa-mir-4698, hsa-mir-4700, hsa-mir-4701, hsa-mir-4706, hsa-mir-4707, hsa-mir-4712, hsa-mir-4714, hsa-mir-4715, hsa-mir-4721, hsa-mir-4722, hsa-mir-4723, hsa-mir-4724,
hsa-mir-4726, hsa-mir-4728, hsa-mir-4729, hsa-mir-4730, hsa-mir-4731, hsa-mir-4734, hsa-mir-4738, hsa-mir-4740, hsa-mir-4741, hsa-mir-4742, hsa-mir-4744, hsa-mir-4745, hsa-mir-4747, hsa-mir-4748, hsa-mir-4749, hsa-mir-4750, hsa-mir-4753, hsa-mir-4754, hsa-mir-4755, hsa-mir-4757, hsa-mir-4758, hsa-mir-4761, hsa-mir-4762, hsa-mir-4766, hsa-mir-4767,
hsa-mir-4771-2, hsa-mir-4774, hsa-mir-4775, hsa-mir-4777, hsa-mir-4779, hsa-mir-4782, hsa-mir-4784, hsa-mir-4785, hsa-mir-4786, hsa-mir-4787, hsa-mir-4793, hsa-mir-4794, hsa-mir-4795, hsa-mir-4796, hsa-mir-4797, hsa-mir-4798, hsa-mir-4799, hsa-mir-4800, hsa-mir-4802, hsa-mir-4804, hsa-mir-484, hsa-mir-486-1, hsa-mir-489, hsa-mir-497, hsa-mir-4999,
hsa-mir-499a, hsa-mir-5001, hsa-mir-5003, hsa-mir-5004, hsa-mir-5006, hsa-mir-5008, hsa-mir-5009, hsa-mir-500a, hsa-mir-500b, hsa-mir-501, hsa-mir-502, hsa-mir-503, hsa-mir-505, hsa-mir-508, hsa-mir-5088, hsa-mir-5089, hsa-mir-5090, hsa-mir-5091, hsa-mir-5094, hsa-mir-511, hsa-mir-5187, hsa-mir-5188, hsa-mir-5189, hsa-mir-5191, hsa-mir-5192,
hsa-mir-5194, hsa-mir-532, hsa-mir-548ac, hsa-mir-548ak, hsa-mir-548am, hsa-mir-548aq, hsa-mir-548ar, hsa-mir-548au, hsa-mir-548aw, hsa-mir-548ax, hsa-mir-548b, hsa-mir-548bb, hsa-mir-548c, hsa-mir-548d-1, hsa-mir-548e, hsa-mir-548f-1, hsa-mir-548h-3, hsa-mir-548j, hsa-mir-548k, hsa-mir-548n, hsa-mir-548o-2, hsa-mir-548p, hsa-mir-548s, hsa-mir-548t, hsa-mir-548v,
hsa-mir-550a-1, hsa-mir-550a-2, hsa-mir-550a-3, hsa-mir-551a, hsa-mir-551b, hsa-mir-555, hsa-mir-556, hsa-mir-5571, hsa-mir-5579, hsa-mir-558, hsa-mir-5581, hsa-mir-5582, hsa-mir-5585, hsa-mir-5586, hsa-mir-5587, hsa-mir-559, hsa-mir-561, hsa-mir-562, hsa-mir-564, hsa-mir-567, hsa-mir-568, hsa-mir-5684, hsa-mir-5687, hsa-mir-5690, hsa-mir-5691,
hsa-mir-5692c-2, hsa-mir-5695, hsa-mir-5696, hsa-mir-5697, hsa-mir-5703, hsa-mir-5704, hsa-mir-5706, hsa-mir-5707, hsa-mir-5708, hsa-mir-572, hsa-mir-575, hsa-mir-576, hsa-mir-577, hsa-mir-578, hsa-mir-5787, hsa-mir-579, hsa-mir-580, hsa-mir-581, hsa-mir-583, hsa-mir-585, hsa-mir-586, hsa-mir-589, hsa-mir-590, hsa-mir-591, hsa-mir-592,
hsa-mir-593, hsa-mir-595, hsa-mir-597, hsa-mir-601, hsa-mir-604, hsa-mir-605, hsa-mir-607, hsa-mir-6070, hsa-mir-6075, hsa-mir-6079, hsa-mir-608, hsa-mir-6080, hsa-mir-6084, hsa-mir-6089-1, hsa-mir-6089-2, hsa-mir-609, hsa-mir-611, hsa-mir-612, hsa-mir-6124, hsa-mir-6125, hsa-mir-6126, hsa-mir-613, hsa-mir-6132, hsa-mir-6133, hsa-mir-614,
hsa-mir-615, hsa-mir-6165, hsa-mir-617, hsa-mir-619, hsa-mir-620, hsa-mir-621, hsa-mir-623, hsa-mir-625, hsa-mir-626, hsa-mir-628, hsa-mir-629, hsa-mir-634, hsa-mir-636, hsa-mir-637, hsa-mir-638, hsa-mir-640, hsa-mir-641, hsa-mir-644a, hsa-mir-647, hsa-mir-648, hsa-mir-6501, hsa-mir-6504, hsa-mir-6505, hsa-mir-6506, hsa-mir-6508,
hsa-mir-6509, hsa-mir-6511a-1, hsa-mir-6511b-1, hsa-mir-6512, hsa-mir-6513, hsa-mir-6514, hsa-mir-6515, hsa-mir-6516, hsa-mir-652, hsa-mir-653, hsa-mir-658, hsa-mir-660, hsa-mir-661, hsa-mir-663a, hsa-mir-664a, hsa-mir-664b, hsa-mir-671, hsa-mir-6716, hsa-mir-6726, hsa-mir-6727, hsa-mir-6728, hsa-mir-6729, hsa-mir-6731, hsa-mir-6732, hsa-mir-6734,
hsa-mir-6735, hsa-mir-6736, hsa-mir-6737, hsa-mir-6739, hsa-mir-6740, hsa-mir-6741, hsa-mir-6742, hsa-mir-6743, hsa-mir-6745, hsa-mir-6746, hsa-mir-6748, hsa-mir-6749, hsa-mir-6750, hsa-mir-6751, hsa-mir-6752, hsa-mir-6753, hsa-mir-6754, hsa-mir-6755, hsa-mir-6756, hsa-mir-6757, hsa-mir-6758, hsa-mir-6759, hsa-mir-6761, hsa-mir-6762, hsa-mir-6763,
hsa-mir-6765, hsa-mir-6766, hsa-mir-6767, hsa-mir-6768, hsa-mir-6769a, hsa-mir-6770-1, hsa-mir-6770-3, hsa-mir-6771, hsa-mir-6772, hsa-mir-6773, hsa-mir-6775, hsa-mir-6776, hsa-mir-6777, hsa-mir-6778, hsa-mir-6779, hsa-mir-6780a, hsa-mir-6780b, hsa-mir-6781, hsa-mir-6782, hsa-mir-6783, hsa-mir-6784, hsa-mir-6785, hsa-mir-6786, hsa-mir-6787, hsa-mir-6789,
hsa-mir-6790, hsa-mir-6791, hsa-mir-6793, hsa-mir-6794, hsa-mir-6796, hsa-mir-6797, hsa-mir-6798, hsa-mir-6800, hsa-mir-6802, hsa-mir-6803, hsa-mir-6804, hsa-mir-6805, hsa-mir-6807, hsa-mir-6808, hsa-mir-6809, hsa-mir-6810, hsa-mir-6813, hsa-mir-6814, hsa-mir-6815, hsa-mir-6816, hsa-mir-6817, hsa-mir-6818, hsa-mir-6819, hsa-mir-6821, hsa-mir-6822,
hsa-mir-6823, hsa-mir-6824, hsa-mir-6825, hsa-mir-6826, hsa-mir-6829, hsa-mir-6830, hsa-mir-6831, hsa-mir-6832, hsa-mir-6835, hsa-mir-6836, hsa-mir-6837, hsa-mir-6838, hsa-mir-6840, hsa-mir-6842, hsa-mir-6843, hsa-mir-6845, hsa-mir-6846, hsa-mir-6847, hsa-mir-6848, hsa-mir-6849, hsa-mir-6850, hsa-mir-6852, hsa-mir-6853, hsa-mir-6854, hsa-mir-6855,
hsa-mir-6856, hsa-mir-6858, hsa-mir-6859-1, hsa-mir-6859-3, hsa-mir-6860, hsa-mir-6861, hsa-mir-6862-1, hsa-mir-6862-2, hsa-mir-6864, hsa-mir-6865, hsa-mir-6866, hsa-mir-6867, hsa-mir-6868, hsa-mir-6869, hsa-mir-6870, hsa-mir-6871, hsa-mir-6872, hsa-mir-6874, hsa-mir-6875, hsa-mir-6876, hsa-mir-6879, hsa-mir-6880, hsa-mir-6881, hsa-mir-6882, hsa-mir-6884,
hsa-mir-6885, hsa-mir-6888, hsa-mir-6889, hsa-mir-6892, hsa-mir-6893, hsa-mir-7-1, hsa-mir-708, hsa-mir-7106, hsa-mir-7107, hsa-mir-7108, hsa-mir-7109, hsa-mir-711, hsa-mir-7110, hsa-mir-7111, hsa-mir-7112, hsa-mir-7113, hsa-mir-7114, hsa-mir-7150, hsa-mir-7151, hsa-mir-7152, hsa-mir-7153, hsa-mir-7155, hsa-mir-7156, hsa-mir-7158, hsa-mir-7161,
hsa-mir-718, hsa-mir-744, hsa-mir-760, hsa-mir-762, hsa-mir-765, hsa-mir-769, hsa-mir-770, hsa-mir-7704, hsa-mir-7705, hsa-mir-7844, hsa-mir-7845, hsa-mir-7846, hsa-mir-7854, hsa-mir-7855, hsa-mir-7856, hsa-mir-7974, hsa-mir-7976, hsa-mir-7978, hsa-mir-8055, hsa-mir-8057, hsa-mir-8063, hsa-mir-8064, hsa-mir-8066, hsa-mir-8067, hsa-mir-8069-2,
hsa-mir-8071-2, hsa-mir-8072, hsa-mir-8075, hsa-mir-8077, hsa-mir-8082, hsa-mir-8085, hsa-mir-8086, hsa-mir-873, hsa-mir-876, hsa-mir-877, hsa-mir-9-1, hsa-mir-9-2, hsa-mir-9-3, hsa-mir-921, hsa-mir-922, hsa-mir-92a-1, hsa-mir-92b, hsa-mir-93, hsa-mir-935, hsa-mir-937, hsa-mir-938, hsa-mir-939, hsa-mir-940, hsa-mir-941-1, hsa-mir-941-2,
hsa-mir-941-3, hsa-mir-941-4, hsa-mir-941-5, hsa-mir-942, hsa-mir-943, hsa-mir-95, hsa-mir-96, hsa-mir-9718, hsa-mir-9898, hsa-mir-9986, hsa-mir-99a, hsa-mir-99b
